# alkaline pH resistance: decreased

Organism: Nakaseomyces glabratus CBS 138
Source: Candida Genome Database phenotype annotations

The level of resistance to alkaline pH.

Genes whose perturbation gives this phenotype (3):
- CNA1: null, haploid, classical genetics PMID:22690377
- CNB1 (calcineurin regulatory subunit B): null, haploid, classical genetics PMID:22690377
- KEX2 (kexin KEX2): null, haploid, classical genetics, lower temperature, reduced growth at pH below 3.8 and above 6.8 PMID:11580846
